Disease: Synpolydactyly 1
Species: Homo sapiens
Database: Rat Genome Database disease ontology annotations
Identifier: DOID:9005586
Synonyms: SDTY2; SPD1; SYNDACTYLY, TYPE II; SYNPOLYDACTYLY TYPE 1
Parent terms: is a synpolydactyly
Evidence codes: EXP inferred from experiment; IAGP association of genotype and phenotype; ISO sequence orthology

Genes annotated directly (2):
- EVX2 (even-skipped homeobox 2): IAGP from ClinVar PMID:25741868
- HOXD13 (homeobox D13): EXP from CTD PMID:24239177; IAGP from ClinVar; IAGP from OMIM; 12 more | severity, IAGP PMID:9207113
